Disease: Skin Erosion
Species: Homo sapiens
Database: DisGeNET, all sources
UMLS: C3887524
Class: Disease or Syndrome

Score 0.1 to 0.3 (17):
- COL2A1 (collagen type II alpha 1 chain)
- COL7A1 (collagen type VII alpha 1 chain)
- CSTA (cystatin A)
- DSP (desmoplakin)
- ITGB4 (integrin subunit beta 4)
- JUP (junction plakoglobin)
- LAMA3 (laminin subunit alpha 3)
- LAMB3 (laminin subunit beta 3)
- LAMC2 (laminin subunit gamma 2)
- LMNA (lamin A/C)
- PLEC (plectin)
- TNF (tumor necrosis factor)
- TGM5 (transglutaminase 5)
- ZMPSTE24 (zinc metallopeptidase STE24)
- ATP2C1 (ATPase secretory pathway Ca2+ transporting 1)
- NAXE (NAD(P)HX epimerase)
- ARL6IP6 (ARF like GTPase 6 interacting protein 6)

Score below 0.1, mostly text-mined (208):
HLA-DRB1, IL17A, NBEAL1, CRP, TNFSF11, TP53, ATM, HIF1A, IL1A, IL1B, IL4, IL6, TNFRSF11B, PRTN3, TERT, SMUG1, RBM45, BTF3P11, CD44, COMP, CRYGD, CTSK, DMD, CD46, MMP1,
MMP13, NFATC1, SPP1, STAT3, TERF2, TP63, TNFRSF11A, ADIPOQ, GDF15, TBPL1, PADI4, ASF1A, PTPN22, NCOA5, UBXN11, MIR146A, ABR, ACR, AHR, AIF1, APOE, AREG, ARSD, ATP6V1C1, ATR,
BRCA1, TSPO, CAPG, CASP8, CD68, CDKN2A, CHRM3, CNN2, COL17A1, CPB1, CLDN7, CSF1, CTSB, CUX1, CYLD, DPP4, EGF, EMP1, F2RL1, GZMA, H2AX, HLA-DMB, HLA-DPB1, HLA-DQA1, HPT,
HPX, HSP90AA1, HSPD1, CCN1, IKBKB, IL1RN, IL2RB, IL7, CXCL8, IL10, CXCL10, IRAK1, ITGA2, JAK2, LRP5, MAG, MMP2, MMP3, MMP8, MMP9, MMP14, MPG, MTX1, MMUT, NFKB2,
NOTCH1, OAS3, ODF1, OMP, OSM, PCYT1A, PHEX, PIK3CA, PKP1, POLG, PPIA, MAPK3, RAC1, RAD51B, RPE65, S100A8, S100A9, CCL3, CCL8, CCL21, SH3BP2, PMEL, SLC22A4, SMARCA2, SMARCA4,
SOX5, SPARC, SRI, STATH, SYK, PRDX2, TGFB1, THBS1, THBS2, TIMP1, TLR2, TPI1, TPO, UVRAG, VCAM1, VDR, VEGFA, VHL, VIM, BEST1, XRCC1, ARHGEF5, SLC7A5, TNFRSF25, TIMELESS,
CLDN1, EXO1, IL32, NOS1AP, SART3, TNFSF15, CITED2, CXCL13, POSTN, GADD45G, CKAP4, WIF1, CRIPTOP6, TPX2, SMCHD1, CLEC5A, IL36RN, HAVCR1, NOX1, SND1, IL17B, RMC1, SLC40A1, FOXP3, CLEC1B,
IL23A, RTEL1, IL17D, IMPACT, MYDGF, TWNK, PRDM9, SLC24A3, SRGAP1, SEMA6A, NOD2, EFL1, ASCC2, TIMD4, IL34, COMMD1, IL27, IFNL1, ADGRE4P, DNAAF19, MIR145, MIR18A, MIR182, MIR21, MIR223,
MIR23A, MIR29A, MIR99B, CCR2, TRAP, MIR3667, PARTICL, LINC02605
